Organism: Nakaseomyces glabratus CBS 138
Source: Gene Ontology annotations
Aspect: biological process
Evidence codes: IEA electronic annotation

Genes annotated directly (1):
- CAGL0E06138g: acts upstream of or within, IEA

GO term: palmitic acid biosynthetic process
The chemical reactions and pathways resulting in the formation of palmitic acid.
Identifier: GO:1900535
Parent terms: is a long-chain fatty acid biosynthetic process
